GO term: regulation of iron ion transport
Species: Mus musculus
Database: Gene Ontology annotations
Description: Any process that modulates the frequency, rate or extent of the directed movement of iron ions (Fe) into, out of or within a cell, or between cells, by means of some agent such as a transporter or pore.
Identifier: GO:0034756
Synonyms: regulation of Fe transport; regulation of iron transport
Parent terms: is a regulation of metal ion transport
Regulates: regulates iron ion transport
Child terms with annotated genes: negative regulation of iron ion transport (9); positive regulation of iron ion transport (3); regulation of iron ion transmembrane transport (8)
Aspect: biological process
Evidence codes: IBA biological aspect of ancestor; IEA electronic annotation; ISO sequence orthology

Genes annotated directly (2):
- Hfe (homeostatic iron regulator): involved in, IBA; IEA; ISO
- B2m (beta-2 microglobulin): involved in, IEA; ISO

Further genes annotated to more specific terms (11):
Hsd3b2, Lcn2, Hamp, Iscu, Hamp2, Hsd3b6, Heph, Atp7a, Ifng, Hsd3b3, Nos1
